Transcription factor: PDHX (pyruvate dehydrogenase complex component X)
Species: Homo sapiens
Database: TFLink, small- and large-scale evidence

Targets (1820):
OR52K1 TLCD5 OMA1 POLL PIGM SFR1 PPP1R15B FAM13C FGGY HSP90B1 MBD6 LYPLAL1 EIF2B3 ZNF37A PLEKHA6 KYAT3 LRMDA PACSIN3 HNF1A ARV1 ARID1A NDUFS8 TCF7L2 CCSER2 SDHD
SAR1A ARF1 TCTN3 IFI16 INPP5F LRRC63 CYP2C8 TPR WLS PSMB4 PCBP2 IFIT3 CDCA8 SLC30A1 STX2 ANKRD1 FOXM1 MYL6B RBMS2 ALKBH3 ZMYM4 SLC25A30 PDX1 SCGB2A2 TFB2M
ZNF605 RPLP0 AKAP11 ZNF691 DSCAML1 ARMH3 ARL5B DLEU1 RBP5 GALE SRPRA COPS7A CSGALNACT2 SYT7 RABIF ADGRL2 TARS2 CD9 RPA2 VPS45 DUSP10 PCF11 EEF1AKMT2 DHDDS RPL41
TRIM46 CS ATP5F1EP2 CIT ZNF740 BAZ2A KDM5A DPYSL4 HNRNPR DRD2 BEST1 PTPRF ILK GMEB1 RNF141 ATG4C POLR3A QSER1 MAP3K11 TRIM68 KHDRBS1 CCDC86 PHTF1 MTCH2 TMEM132D
NARS2 HCFC2 RAB30 ATP2A2 KNTC1 UBXN1 MRPL17 SFPQ SIKE1 IAPP SFXN3 UVRAG SYF2 DIP2B HOOK1 SPTY2D1 CENPL PDCD4 LPAR6 MTERF2 CIART NUP98 PARVA TP53BP2 SMUG1
SP1 STK38L TWF1 KDM4A GOT1 BCAR3 MADD SLC41A2 POLD4 LRRTM3 ZBTB8B NME7 LMNTD1 FERRY3 RO60 TEX38 HSPA14 BEST4 ABL2 NUDC ZBTB48 EXO1 HHEX STAM SLC35E3
TUT1 ELAVL4 DARS2 OR51D1 ARL2 MRPL57 DSTYK USH2A WBP11 GTF2H1 ATG2A DCLRE1A LRRC39 RPS27 ATP8B2 RIMBP2 FBXO28 SCGB2A1 CCNJ KSR2 ERRFI1 CISD1 TMEM134 DHRS3 PRXL2A
MYBPHL CRYL1 COX20 CSTF2T LRRC27 ACAD10 BUD13 TMEM222 CCKBR ATF1 MYOC C1orf50 RASSF10 SDF4 SWT1 C11orf65 NIBAN1 CNOT12 JTB CUL2 ZNF672 TESC ZNF195 DCDC2B PLA2G4A
SRP9 SLC2A1 ARL11 ATF7-NPFF ATF7IP B3GALT6 GORAB C2CD3 AEBP2 PARK7 EIF2D KLHL42 WASF3 ITFG2 CCNL2 EHBP1L1 SPSB2 ADAM8 TSFM CCDC62 GAB2 EFNA1 EED TIAL1 NOLC1
FH ZNF248 BOLA1 KIFBP OIT3 RAB18 SORT1 PPP2R2D PPP1R12B PRKG1 ATF7 ZDHHC6 MTRF1 ATP7B DDI2 PPTC7 ACADS C1orf174 DNM3 DENR LMO1 DPCD C11orf68 AK4 SCD
UROD PPOX MTG1 CCDC87 LOXL4 OTUD3 EPS15 SHOC2 FLVCR1 ANKRD13C TUBA1C TENM4 PPP1R3C H2AJ SIDT2 RCC1 FAM204A FAM24B POU2F1 SDSL KPNA6 ESAM ENO4 GNPTAB PRPF38B
NEURL1 SNCG NEMP1 MIB2 OGFOD2 IFIT2 MISFA WDR11 DYNC2H1 LIPA RAB3IP PMEL NRDC KBTBD4 PGAM5 ADCY6 MRPL55 VPS29 RRAS2 RABGGTB ZNF678 SVIP API5 ZDHHC16 UCHL5
NUP133 MACROH2A2 RHOD ING4 KLHL27 DNM1L MPC2 B3GLCT TIMM8B FAM168A EXOSC10 B4GALT3 TMEM25 ARAP1 FAM78B HSPH1 CDK2AP1 LRRIQ1 MAGI3 COX8A B3GALT2 MTA2 ATP5PB SLC30A10 ZC3H11D
PKP2 ALDH4A1 CDK11A NAV3 CCDC90B POU6F1 PIGC LRIF1 BCL9 TMEM109 CHD4 NECAP2 AIFM2 MPP7 ANKRD16 DNAJB4 ZNF33A POP5 MFN2 ZBTB37 MED17 PAN3 FAR1 ZNF202 GPR137
CFAP58 TBCEL CELA2B TMCO4 MALRD1 NCSTN CCDC38 PYROXD1 ZCCHC8 ETFRF1 LPCAT3 CAB39L RIC8A SNX15 MTF2 NSL1 CFAP45 ZBTB41 SLC3A2 TMEM39B BRINP2 SZRD1 ANKRD26 CPLANE2 ZBTB3
DCLRE1B OSCP1 FNDC3A SPATA13 EIF4B CHTOP IL23A ORAI1 B4GAT1 LZIC ITPRIP NMNAT1 TPP1 BET1L DUSP23 LPXN TGFB2 TSPAN19 UQCRH NDUFC2-KCTD14 SAC3D1 WIF1 STUM YY1AP1 MUL1
OTUB1 FIBP SPRYD3 WSCD2 KCNH1 IKZF4 MARCHF8 NOC3L CFAP126 CCNT1 CHD1L MON2 ZNF705A ATG13 KANSL2 RAN USP48 OTOGL CDC73 USP30 COPB1 TMEM126A DNAJC16 TSEN15 KLHDC9
N4BP2L1 TMX2 ACBD6 EPB41 UBE2L6 ENAH CENPF MCMBP UBTD1 TAC3 C10orf53 SPCS2 SNRPE BTBD18 LSM10 FDPS KBTBD6 PPM1J SC5D SMNDC1 IFIT1 TIMM10B CUEDC2 INCENP TMPO
EPSTI1 RIT1 SNX7 CDCA5 SPRING EMP1 ARPC5 TMEM126B PFDN5 AIDA FAM89B LRRC40 APLP2 SIAH3 WNT4 AHCTF1 SACS ANXA7 RBP3 CDKN2C TTC9C VPS26B UBE2Q1 FAM76A SNX27
GOLPH3L TMEM79 ANGEL2 SRSF11 SELENON IFT88 ZNF362 PKN2 TAF10 TMEM218 CREBL2 ART4 TPT1 NUDT5 DLG2 TBC1D30 BRMS1 USP15 YEATS4 ATP2B1 FAM216A LARP4 GFRA1 ZNHIT2 FAF1
CCDC63 ZBTB18 MRE11 CCDC18 GON4L NDUFV1 PFKFB2 PRG4 IGSF9B MMACHC ZMYM6 DNAJC1 ELK4 OCC1 CREB3L1 CNST HSPA6 ARNT CALCOCO1 RSRP1 RNF11 WDTC1 ARHGEF12 CWF19L2 ANKRD13C-DT
NUDT13 PA2G4 FNBP4 RAD52 AKIRIN1 MDK ADO AMHR2 GLIPR1L2 VPS37C CACHD1 BHLHE41 KMO CLNS1A PICALM TMEM135 EXOC8 APOLD1 RBM4B PIDD1 NPM3 PIP5K1A ZW10 TMEM179B MRPS35
CSTPP1 BSDC1 PPP2R5B COG2 ENKUR IPO13 SPATA17 NOPCHAP1 ETFBKMT NVL DNAJC22 DDX59 WASHC3 KDM5B CENPS-CORT MAP3K12 EFCAB7 LRIG3 RGS2 SMPD1 KIF2C SNRNP40 GPALPP1 PI4KB SH3PXD2A
ZSCAN20 NCOA4 NEK2 RERGL CKS1B ATP5IF1 KMT2A LEMD3 C1orf232 TUBA1B DMAP1 LAMC2 METTL13 OGDHL IFI6 DEPP1 C11orf98 KIF20B RHEBL1 FAAH IPO7 CLPB CAPS2 BRSK2 SFXN4
EDRF1 COA7 SEC23IP SF3B4 DYDC1 BICDL1 TTC24 COX14 MPZL3 FCRL6 CCND1 SCP2 CDC42SE1 PRKAB2 TMEM41B POLR3B DEDD CKAP4 INPP5B ATP5F1B MEF2D AMDHD1 PRKAB1 PNRC2 TBC1D12
CREB3L4 OAS1 DYNLT4 TMEM125 PATJ NAA16 MCL1 WEE1 MCRS1 AMBRA1 CRYZ CLCA1 RNF34 SETDB1 ARL14EP ACBD5 PIH1D2 SLC68A1 DCAF8 RNF19B SMG5 SPX HP1BP3 USP12 CEP350
LIN28A USP5 PEX11B MRLN ZNF644 JMJD1C TASOR2 SRM BLOC1S1 MIA3 CDC123 HDGF FMOD C12orf60 FICD ZFP91-CNTF MED18 WDFY2 PFKP SPOCD1 KRAS MAPK8 LLPH COPA TECTA
GNL2 INTS13 POLD3 TESK2 RNF6 TRIM21 PTGES3 CADM1 SLC44A5 TPCN1 SPRYD7 SLC18A2 IDE LRRC41 TRPC4 MARK2 DNAI4 BCDIN3D TENT5B SLC16A7 CCDC184 PEX5 UPF2 TM2D1 AIP
TMEM272 GPN3 BKGD DUSP12 CTNND1 GOLGA3 ITGA7 LAMC1 C12orf43 HYI TCHP MSS51 LGR5 NAB2 DPH2 PCNX2 NEK7 MUTYH TFAM KRT80 ARF3 KIF26B XPOT RBBP4 GHITM
PHF21A TRAF6 MED19 YIF1A SSPN PDS5B RORC BLOC1S2 FUCA1 BMS1 LDB1 CCDC3 DIXDC1 ACP2 BMAL1 TBX3 SEC16B DAB1 RXFP4 PPM1H CNIH3 PRPF3 C1orf210 C1S CCT2
ZNF365 CCDC163 ZFPL1 TUFT1 KDM2B HNRNPU GLRX3 TMEM59 EDEM3 SRSF4 C10orf143 SLC50A1 PSMC3 TMEM51 SOAT2 PTS TCTN1 TRMT13 NMT2 UTP20 NTM INTS7 MORN1 PLXNA2 OR5AS1
RCC2 MDM4 MMP26 CBLIF DCTN2 ABTB2 GPD1 FJX1 MAP10 IER5 CCDC6 CLCF1 ZNF436 ASH1L ZNF25 PGAP2 CLEC20A ARFIP2 ALG5 CHFR STRAP DEPDC4 CENPS HHAT DDX23
CLIP1 JMJD4 ZBTB7B GAPDH FAS RER1 EEF1AKMT1 FOXRED1 CAND1 MRPS14 FRA10AC1 HPS5 INS-IGF2 PTPRJ PGBD2 FHIP1B RNF169 ANGPTL1 CCDC89 PRPH CWC15 NAA25 PRDM10 SUDS3 C11orf97
IKZF5 ADM ZFAND4 MTR C1orf52 HSPB7 THRAP3 P4HA1 CLIC4 PSMD4 RND1 GLI1 FOLR3 CCDC30 ANP32E AP4B1 TRAPPC4 PPP3CB LAMTOR1 DGKA SFSWAP PEF1 SYTL1 ADAR PPFIBP1
H2BC21 CGN CTDSP2 DENND2C RPS3 PCSK9 CLDN25 BORCS5 DOCK1 ASB8 RAD9A METTL18 ZNF684 LCOR TATDN3 H2AC25 GLRX2 THAP12 HIKESHI ZNHIT6 DYNLL1 TRNP1 KCNK2 PSMA5 WBP4
MTARC2 GATC TAF6L LETMD1 SLC2A13 KMT5B ACAD8 P3H1 KIF1B GTF2F2 FSAF1 C10orf67 TRAFD1 DNAJC8 EEF1G IGF2 C1orf74 TAPBPL KCTD4 KIAA1614 CATSPERE ZWINT ORC1 S100A2 SRGAP1
BUB3 NHLRC3 STK32C UBXN11 AVPI1 GADD45A KAT5 VPS33A RC3H1 RELT WBP1L MLEC ZNF503 PACC1 CAMK1G RRM1 SCGB1D2 BRINP3 CEP126 SFTPA1 TXLNA IGHMBP2 TYSND1 RFC3 SCYL3
DDX25 BEST3 MTMR11 MRPL49 CWF19L1 YBX1 PATL1 DENND5A TMEM116 TMCO1 INS ANAPC7 SCYL2 GDAP2 RPL21 COA6 EXT2 PDCD11 GNAT2 ATF6 ALG10B EHF SELENOF TAF12 PUS7L
TMEM254 SLC25A33 WARS2 S100A1 SYT11 AKIP1 IFTAP NR0B2 ADK RGS5 USP28 KIF18A CD81 ZMYND12 NET1 PC MUC1 APOA2 TTC17 SDHB ZNF26 TSNAX NTS RNFT2 ZNF670
NABP2 ENSA MRPS16 CLCC1 CITED4 ZBTB40 RALGPS2 GNS ACACB ADSS2 RSU1 ZNF408 PAX6 YME1L1 PTGS2 ASPM DPP3 MS4A8 DNAJC12 RTN3 BMPR1A TMCO2 CTH ST3GAL4 SH3BP5L
IVNS1ABP LMO2 ZBTB8A H2BC26 CELF3 ANKS1B ZSWIM8 ACADSB TMEM9 TNFRSF1A FYRD1 CACYBP SUCLA2 RESF1 PMVK GUK1 FAM20B PXN ALKBH8 AQP10 LUZP1 SMG7 KCNJ11 TOE1 INKA2
CHUK STARD10 ZCRB1 POLA2 FAM107B GOLT1B PLA2G12B CHPT1 MTUS2 GIPC2 YARS2 S100A8 CDC42 MMP10 FRS2 COL24A1 ZMIZ1 RPS6KB2 PRR13 MAGOHB CPM PPRC1 MAP4K2 DYRK2 INTS4
CASZ1 RPS24 MAML2 P3H3 DRC12 TMED2 RBM17 P3R3URF CAP1 SPPL3 TADA1 TRIM62 RPF1 ANKRD13A RFX5 ZNF268 PLK3 CEP85 SEMA4A CD55 OAS3 TYW3 MED21 RSRC2 PTDSS2
CEP290 ATAD3A HJV USP35 NUP58 ZC3H11A UBC BCAS2 RBBP5 SUV39H2 ZFP69B C8B CDC7 NUDT17 HEATR1 GLYATL2 RPS13 TNR CCDC77 C11orf91 F11R EIF3A CD63 SNIP1 HNRNPA1
TRNAU1AP TRIM3 HSD17B6 BTBD8 AMN1 MMP3 CYB5R5 FAM149B1 DPM3 LRRIQ3 ZC3H10 NAP1L1 AURKAIP1 GPATCH4 PAK1 LAMTOR2 CBX5 FNBP1L GCK CAMTA1 CDHR1 LRRC47 DCLRE1C RPL5 ABLIM1
BORCS7 LIN9 PSAP INPPL1 CDK1 ZNF487 FEN1 RAB29 TLL2 NDUFA12 MARCHF9 C1orf116 NASP TMBIM4 GALNT4 DTL DRC10 DEUP1 COX6A1 ZNF384 ID3 PRPF19 OAT ZCCHC17 USP2
KMT2D IL19 USP54 SUOX IL6R R3HDM2 ORMDL2 NPFF ALDH9A1 IPMK THEM4 TUBA1A SOAT1 GPR52 CSDE1 DPF2 PPP1CC GABPB2 HDAC1 FGD6 PIK3AP1 TMEM69 PPP1R8 PKNOX2 SYVN1
GRIK3 LRP6 UTP25 PCNX3 S100A11 FPGT SKA3 TRMT1L P2RX2 RAD51AP1 SSU72 PLEKHG5 KRTCAP2 DIP2C-AS1 ERGIC2 ITGA10 APOBEC4 RTCA GABARAPL1 PTPRQ EID3 RNF187 PTGDR2 DDX51 ISCU
HELB DENND1B CNKSR1 FKBP2 BTBD10 GAD2 RTKN2 RPP38 ST6GALNAC5 ETV6 KLF6 PSRC1 SHC1 SMIM12 GPATCH3 IRAK4 ERC1 MRPL21 DDX55 MASP2 NCKAP5L CNTN5 LRRC52 NIPAL3 SBNO1
ANKRD52 TNKS2 DNAJC24 NFYC COX15 MAPKAPK5 ALG9 AP3M1 SLC25A24 ATP5F1C BLZF1 PUS3 GVQW3 BTBD19 ZNF326 CTNNBIP1 TAF3 COP1 FAM111A BRAP PAWR MSANTD4 SAAL1 REXO2 RAB4A
EPRS1 DCP1B CRTC2 RNF26 GRK5 PRPF18 HENMT1 SELE CD46 FXYD2 RASSF4 GBF1 PDE6C SDHC LIMA1 RNF121 FGR ZBTB17 SPRYD4 OS9 GPBP1L1 CLSTN1 MICOS10-NBL1 SGIP1 PSEN2
PRDM4 TSC22D1 KCTD10 FLAD1 RPS8 H2AC21 MICOS10 P3R3URF-PIK3R3 RAB6A SIRT1 ELP4 TM9SF3 FUBP1 SENP1 CDCA3 SH3GLB1 ODR4 BRI3BP PRPF38A NBPF1 HAX1 NBL1 SCN3B RIN1 SLC30A7
VPS11 IL24 SEC24C LIX1L MIPEP FYB2 ATG16L2 HSD17B12 NUFIP1 EMC1 PSTK N4BP2L2 DESI2 HINFP RAG1 RBM4 STIL CCDC85B PLEKHG7 TSSC4 OTUD7B CNOT2 GLIPR1L1 RBM19 OR1C1
ALG10 UFM1 RBM8A TIMM17A INHBE TMEM167B SEMA6C ANAPC5 RLF CC2D1B ARHGAP19 EMSY ZFYVE9 UBE2T NEBL CDC20 SLC46A3 PCGF6 TAF13 TOR1AIP1 PANO1 CEP104 MRPL43 KDM4D DDX10
ARL2-SNX15 FBH1 FZD8 ESD PHC1 MARCHF5 CLCN6 SETDB2 UBE3B STK40 VPS72 ABCB10 DHRS12 UEVLD SLC7A1 C2CD2L MINDY1 EPS8 MEAF6 PRIM1 ZNF687 EIF4G3 PPIH LAMB3 TAF5
CFAP107 SIK3 TAF5L BBS1 MRPL42 SRSF9 DISP3 ZNF281 HS2ST1 CASP7 GPR158 CSKMT NUCKS1 PIGK ALG8 TMEM72 FMO4 PLAU ABI1 RASSF8 COMMD9 GPR137B WAPL LMBR1L PIK3C2B
ZC3H13 GNG5 BCO2 POFUT4 URB2 ELOVL3 TM7SF3 PARP11 USP6NL TRMT112 RRP8 RAB3GAP2 LYSMD1 TSPAN2 ESRRA RBM20 ECM1 TIMELESS SLC35F3 SZT2 BTG1 DDN FAM177B ARHGEF2 RRAGC
NPR1 BANF1 ZNF641 KRT4 UROS STX5 SLC25A28 UBQLN4 SESN2 VWA2 PPHLN1 PAFAH1B2 ARHGAP1 PRMT3 PTMS SELENOH RNF41 METTL25 WASF2 CD82 HSPA8 UBL3 ARL1 HMGB1 KIAA2013
USP1 TNNI3K TMEM151A RRP15 DDX50 HNRNPUL2-BSCL2 PHB2 SERBP1 ARPC3 KIF11 NDST2 ALG14 KIF21A FAM181B EXOSC1 MIIP ACTR1A KLLN DMBT1 SUFU M6PR ZMYM2 B3GAT3 PGM2L1 CFAP73
TEX50 MIGA1 TOMM40L CPAP TCEANC2 CPT2 WDR3 POC1B-GALNT4 GANAB C8A CYB561A3 SORBS1 FAM111B CCDC28B GCLM GRHL3 ABTB3 PBXIP1 C11orf71 EIF2B1 NR2C1 NLRP14 RABGAP1L MINDY3 RCAN3
NAT10 KBTBD3 DBT ZC3H12C UQCC6 CDADC1 RIC8B MRPL51 TARBP2 GTF2H3 HRNR MRPS21 EMG1 STRIP1 TTC4 CACUL1 ZDHHC5 GPATCH2 GPR19 FEZ1 SASS6 G0S2 DTX4 THNSL1 ESYT1
XPR1 ZFP91 RELA H2AC20 C1R CTR9 TMEM120B RAB1B DNAJC15 USF1 DUSP16 ADIRF TMEM132B KDM1A MYCBP CYP2J2 LRP4 PRPF40B SH2D5 TRIAP1 LRRC4C SIRT4 USPL1 PPCS NEGR1
ADPRS GDF11 TRIM66 YOD1 MDM2 EPC1 STPG1 IBA57 CERS5 SEC22B COG3 FCRL2 POGK MORN4 BATF2 BNIP3 WDR74 LTAP1 PIP4K2C RSBN1 TXNIP KLHL20 FADD APIP FOXJ3
SHANK2 ATXN7L3B DFFB KIN ZP1 PRDX6 BCCIP CASP9 TOMM20 MRPL16 DFFA ZBED6 RHOG SLC25A16 NT5DC3 RPUSD4 ARHGAP12 GNPAT ENO1 STX6 TIMM10 HECTD3 NRAS WNK1 DNAJC14
ACY3 ZNF84 NAA40 PSMD13 NCAM1 SHISA2 RBM14 GLS2 SLF2 NKAPD1 B3GALNT2 STAT2 GNAI3 RAD54L SARNP BBIP1 MTOR TRIM44 AGO4 VEZT MTF1 CACNA1S DDX47 GAS2L3 TRUB1
KTI12 DNAI7 NOC4L KPNA3 ABCD3 MSTO1 TBCE BORCS7-ASMT DLAT PSMD9 GRIK4 PPA1 ARID2 ERP29 RIC3 MASTL MCM10 METAP2 BCL10 INTS5 ROR1 PPME1 DOCK7 CAMSAP2 PAFAH2
TSNAX-DISC1 RITA1 MRPS31 DHTKD1 COQ10A SH2B3 GATAD2B ZCCHC24 CFAP54 RNF186 MCU DDIT3 PIAS3 PARS2 SLC25A44 NADSYN1 CEP295 TTC13 BIRC2 PRDX5 ZNRD2 BTRC KLHL21 PWP1 FAM241B
POGZ TDG ACP6 KRT8 MVK MGST3 XRRA1 MSANTD2 SART3 TTF2 MARK1 KCNN3 TRIM33 BIRC3 LRIG2 FGF9 PITPNM1 PAAT ILF2 DDX21 KIF14 RCOR3 CLSPN APBB1 FAABTP
SART1 TSG101 H4C1 TAOK3 ABCD2 AMPD3 SUSD4 ETV3 CCAR1 RERE OGA SSR2 TMTC3 NUMA1 PROSER1 KAZALD1 MRPL9 CCDC83 SF1 PTEN ANAPC15 NCDN PRRC2C BACE1 VWA5A
C2CD5 MICU1 DRAM2 EIF1AD PRUNE1 EXPH5 KRT86 CYP4B1 TBC1D15 LYST GOLGA7B ZNF669 CRADD POC1B NRBF2 ZNF670-ZNF695 SNX19 SAP18 KRR1 VWA5B1 PITRM1 RAB25 HPS1 MED4 IFIT5
CAMK2N1 MRPS15 ATP5MK MTIF3 AAMDC VTI1A THYN1 RPL11 RAB5B FADS2 TSLIG1 EVA1B NDUFB8 RAB3B CNNM2 H2AX KLRG1 ZMPSTE24 GPX7 SLC19A2 EFCAB14 AKAP3 PAN2 WDR77 NPHP4
IFT46 NDUFS5 FBXW8 ITIH5 OLFML3 RBMXL1 XKR8 CNPY2 ELF1 ZRANB2 ME3 ARID4B MYO7A CCDC7 PAAF1 NDUFA9 MYSM1 RAB13 KHDC4 SKIDA1 CAPRIN2 HNRNPUL2 GOLT1A GBP3 PPP6R3
CDK2AP2 NHLRC2 OSBP ALKBH2 ARHGEF16 PLEKHA5 TRIM8 PIK3C2A CNIH4 RECQL LRP1 RPS25 AHCYL1 SETD1B HMBS EPHX1 DTX3 RB1 CCDC59 SUPV3L1
